microRNA set: meiotic chromosome segregation (GO:0045132)
Species: Homo sapiens
Database: miEAA, GO Annotations indirect mature

microRNAs (64):
- hsa-miR-122-5p
- hsa-miR-1247-3p
- hsa-miR-1281
- hsa-miR-1304-3p
- hsa-miR-1307-3p
- hsa-miR-143-5p
- hsa-miR-148b-5p
- hsa-miR-150-5p
- hsa-miR-192-5p
- hsa-miR-193b-3p
- hsa-miR-1976
- hsa-miR-215-3p
- hsa-miR-215-5p
- hsa-miR-221-3p
- hsa-miR-2276-3p
- hsa-miR-3129-3p
- hsa-miR-3135b
- hsa-miR-3168
- hsa-miR-324-5p
- hsa-miR-330-3p
- hsa-miR-3616-5p
- hsa-miR-3652
- hsa-miR-374c-5p
- hsa-miR-4263
- hsa-miR-4279
- hsa-miR-4315
- hsa-miR-4422
- hsa-miR-4430
- hsa-miR-4485-5p
- hsa-miR-4539
- hsa-miR-4638-5p
- hsa-miR-4722-3p
- hsa-miR-4724-5p
- hsa-miR-4790-5p
- hsa-miR-4799-5p
- hsa-miR-500b-3p
- hsa-miR-504-3p
- hsa-miR-520d-5p
- hsa-miR-524-5p
- hsa-miR-548ao-5p
- hsa-miR-548av-3p
- hsa-miR-548ax
- hsa-miR-548g-3p
- hsa-miR-5583-5p
- hsa-miR-5584-3p
- hsa-miR-5585-5p
- hsa-miR-5698
- hsa-miR-573
- hsa-miR-576-5p
- hsa-miR-593-5p
- hsa-miR-6499-3p
- hsa-miR-655-3p
- hsa-miR-6727-3p
- hsa-miR-6741-3p
- hsa-miR-6747-3p
- hsa-miR-6773-3p
- hsa-miR-6778-3p
- hsa-miR-6814-5p
- hsa-miR-6874-3p
- hsa-miR-6879-3p
- hsa-miR-6890-3p
- hsa-miR-7158-3p
- hsa-miR-767-5p
- hsa-miR-891a-3p
